Organism: Homo sapiens
Source: miEAA, GO Annotations indirect mature

microRNAs (50):
- hsa-miR-101-3p
- hsa-miR-124-3p
- hsa-miR-1277-5p
- hsa-miR-135a-5p
- hsa-miR-138-5p
- hsa-miR-139-5p
- hsa-miR-142-3p
- hsa-miR-144-5p
- hsa-miR-190a-3p
- hsa-miR-196a-5p
- hsa-miR-19b-3p
- hsa-miR-200b-3p
- hsa-miR-200c-3p
- hsa-miR-203a-3p
- hsa-miR-218-1-3p
- hsa-miR-30a-5p
- hsa-miR-30b-5p
- hsa-miR-30c-5p
- hsa-miR-30d-5p
- hsa-miR-30e-5p
- hsa-miR-320a-3p
- hsa-miR-320b
- hsa-miR-320c
- hsa-miR-320d
- hsa-miR-320e
- hsa-miR-379-3p
- hsa-miR-380-3p
- hsa-miR-411-3p
- hsa-miR-4429
- hsa-miR-4455
- hsa-miR-4495
- hsa-miR-4644
- hsa-miR-4722-5p
- hsa-miR-4768-3p
- hsa-miR-4789-5p
- hsa-miR-485-5p
- hsa-miR-5007-3p
- hsa-miR-5011-5p
- hsa-miR-511-3p
- hsa-miR-515-5p
- hsa-miR-519d-5p
- hsa-miR-519e-5p
- hsa-miR-5695
- hsa-miR-574-5p
- hsa-miR-591
- hsa-miR-6089
- hsa-miR-625-3p
- hsa-miR-6721-5p
- hsa-miR-6867-5p
- hsa-miR-7112-5p

microRNA set: positive regulation of amyloid precursor protein catabolic process (GO:1902993)
